NR1I2 20693526 CHIPSEQ LIVER MOUSE
Mus musculus (genes given as human orthologs), ChEA3, literature ChIP-seq library

Content: genes bound by the factor in one published ChIP-seq study

Putative targets (716):
ROR1, KIF12, PEBP1, GADL1, LNX2, SLC49A3, MOXD1, ACSM1, IGF1R, MAPRE2, INSIG2, ACKR2, SETDB1, PCSK6, PCGF3, ERGIC1, MTSS1, CLCF1, GJB1, TPT1, LMNA, FBXL17, ARAP2, SLC6A13, PTPRJ,
CHRM3, STX18, TAT, TATDN1, HIVEP3, HS1BP3, PTGDS, CDCP1, ERC1, SVIL, DTNA, ZBTB7C, DPF2, SMO, ANK1, ITIH2, PLCH2, USP48, DVL1, PYGL, TYK2, OSBPL1A, CHAF1B, TNS1, ANXA9,
SEMA4A, IL9, ANK3, ST3GAL3, LIPC, KDM1B, HECTD1, VPS13C, NDUFAF2, HGS, NEBL, HTRA1, ADARB1, FARP2, TGFA, GTF2F1, CPS1, SLC25A37, BAAT, MICAL3, MIR365B, FAF1, ORAI3, ZYG11B, PLRG1,
INTS7, SP2, AJUBA, CXCR1, MID1, ST3GAL5, ALDOB, MPZL1, PRSS22, LIAS, DTX4, GSTM1, PLCB1, SLC39A14, ADCY9, PARP11, ZSWIM6, SLC2A2, TMEM33, SLC30A5, DDX28, EPN1, HACD2, AMBP, NLGN1,
AKR1D1, SKP2, ORM1, SETD1A, ADGRF3, FLNB, IL1R2, LRFN2, COPZ2, CCDC86, MYADM, CASKIN2, GRM7, ATOH8, NFIA, FSD2, CYP46A1, TIPE1, EXOSC8, PRKCE, RARB, EPHX1, RORA, SH3YL1, MGLL,
SNHG10, SSH1, MEF2D, TAF1D, NCEH1, SREBF1, CCDC3, EXOSC7, GSTM3, MSI2, DLAT, CLDN1, CHDH, RAPH1, FETUB, DIO1, COL27A1, HIC2, TIE1, COMT, MYH4, BABAM2, DYSF, PTPRK, SPEN,
TACC2, SERPINA10, KCNK1, UBE4B, ZFAND3, GSTA1, PIM3, BTN1A1, SRBD1, PROZ, PITPNC1, KLB, NEU3, ALPK3, PTPRD, MAD1L1, HDAC11, SGIP1, KLKB1, CTCFL, GDAP2, MAPKAPK2, UBR1, TRAF5, SLC25A19,
GLRX5, RNF38, EBF3, ITPR1, HSD17B2, ELL, LRFN3, ENPEP, SHROOM1, ARFGEF2, ASIC1, SLC5A6, EPHA2, POR, OAT, ATN1, ETV6, LMAN1, DIXDC1, ADAMTSL4, ARHGEF18, ZHX2, OSBP, SNRPE, EGFR,
HYCC1, AKNA, ZC3H11A, DEK, ABCD2, ACP6, INSR, CDK2AP1, HIVEP1, CNKSR3, PSPN, LPAR3, PSMC4, PER2, LSM6, CAMK1D, SCARA5, NCOR2, TIPRL, EFNA5, SUGP1, SPATA13, PHF6, RGS8, ANKRD13C,
SBNO2, CUX2, TSHZ1, FGD6, BTN2A2, NOL9, PRKCZ, HSF2BP, NNMT, KCNQ5, NOS1AP, TMEM63A, KCNK3, LPP, MFSD2A, SLX1B, PAG1, MAGEB18, TM6SF2, PER1, CNIH1, MAST2, ZFPM1, SYT12, MIR203A,
SHB, GADD45A, NOTCH2, TUFM, SUPT3H, PUM1, ACSM3, COL18A1, ACVR1, TOM1L2, MXRA8, ARAP1, PCDH12, AGXT2, ALKBH7, AQP9, PPA1, ENO2, ACTC1, ZCCHC14, NLRP12, IQGAP2, SLC28A1, ITSN1, MYOF,
RAPGEF4, ALDH4A1, MYO9B, ARV1, TXNL4A, DNAJC5B, FARS2, SPSB4, PARD3, RASSF4, ATP2B1, PPP4R3A, LAMA3, ADARB2, PRKAG2, MRAP, PSMB3, GPD1, PAQR9, DOCK5, RAPGEF6, POPDC1, GSK3B, FCGR3A, RANBP10,
EGFLAM, UPP2, TUBD1, PTGES, SNTB2, MZF1, SDHC, C8A, ATG4C, ZBTB16, ANKS1B, DRD4, ST3GAL1, GYPC, NECAB2, FBXL19, MOV10, DUS2, FNDC3B, ZNF148, BAIAP2, DEAF1, RNF139, ID2, SMYD1,
RRM2B, GPR108, BCAR3, XRCC5, SH3PXD2A, PAPSS2, GRSF1, CALY, PANK1, B4GALT1, STK38L, CTNNA2, FGB, MAN2A1, ERI2, PCGF1, SULF2, GRM8, CNOT6L, DNMT3A, ACOXL, CCND1, MACF1, TMEM51, ITGA2,
PIGQ, PTPRF, IDH3A, LBX2, SH3PXD2B, MYOM1, TRAPPC6B, MORN1, TIGD3, CCDC57, KTN1, VAV2, MIR21, HDAC4, RFC1, PRIMPOL, RHOC, P2RX4, SNX2, CSF2RBP1, SYDE2, ESR1, P2RX7, ALS2, CCDC25,
TPM1, BCAR1, BCL2L14, DXO, NCAN, BOLA2, PDZRN3, PGRMC1, TTC13, ENPP1, AHR, GSR, ZC3HC1, PLEKHA5, MYPN, GNAQ, GPATCH1, TRIP10, DKK4, ALS2CL, DACT2, SAMM50, SLC66A2, COBL, NMRAL1,
PDZD2, VPS37B, ABCC6, F10, TENM1, KAT6B, PTGR3, CLIC4, NPC1, RFFL, TLE3, ZNRF2, PIK3AP1, ETS2, IRS2, MESP2, CBLC, FGF1, CDHR5, ABI3BP, PRF1, CYP8B1, TTC21A, HIPK2, OPRD1,
PITPNM2, MAP2K5, GDF15, IL1RAPL2, ELOVL6, MYO1B, SOX6, ABLIM1, PCGF2, VGLL4, AREG, NCALD, PTBP3, RSRC1, GLT1D1, LIFR, CHUK, KLC1, SLC16A12, MED23, MCUR1, GPX4, ORM2, TFF1, COL5A3,
NDUFB7, UBE2M, WHAMM, GPRIN3, FOXP1, BUD23, INTS11, LTO1, THRSP, NECTIN3, PTGDR2, RBBP8, ELMO1, SERPINE1, BHMT2, WRN, SCLY, FOXN3, BRI3BP, CD4, IL2RA, RARRES1, CCDC93, CLCN3, SLC30A9,
DNAJA3, HOOK3, RHOB, SLC25A45, ADK, ZC3H13, AGFG2, PARD3B, HADHB, MORC3, ANKRD17, PRKCB, COL12A1, ATF6, NSD3, COPS7B, WARS1, PDE6B, CACNA1G, RBFOX2, JAZF1, MBNL1, PALB2, ELOVL2, PARVA,
NRP1, KIF14, TXN2, LSM2, PXN, NEDD9, PDE10A, GRB14, STX1A, TBC1D1, XIRP1, ASL, XRCC1, DHODH, TLR5, GORASP1, PPARGC1B, CRADD, DNAJC30, PPTC7, EIF1, PRUNE1, VMP1, AGRN, MAP4K5,
TGFBR2, KIF21A, TRIM41, SUCLG2, NF1, TCF7L2, CPOX, BHLHE40, FHIT, CDH1, MAL2, AQP8, SLC25A13, SETD4, SNTG1, TSEN54, MAT1A, ATG7, ARHGAP24, MPZ, ATP10D, ERRFI1, TNKS, GALNT2, USP29,
NFE2L1, RAVER1, BCL7A, ARG1, SH2B1, SRD5A1, LRP5, BMPER, HSPA1L, SIPA1L1, MAPK13, TMIE, MYO3B, RAI14, ACAP3, MIR152, LY86, NRG4, AGTPBP1, ATG4D, CP, PDK4, DOP1B, KCNT2, PTPN2,
WWC1, TTPA, ARVCF, RAD51B, INPP4A, PDE9A, BMP6, CRCP, RBM33, PNPLA3, RGS6, TXNRD2, STX6, ANTXR1, G3BP2, PNPLA5, COBLL1, MASP1, ATRNL1, LPIN2, IL17RB, PPM1H, OSGIN1, SMARCA2, DCAF7,
TRIM7, ELF1, GAA, CAPZB, ABCC2, WHR1, ELP3, CCN4, HP, CNGB3, CHMP2A, CYP2R1, CHD6, MAP3K5, SCT, FASN, WWOX, DTL, STAU1, PVT1, GNG7, CDK18, ASIC2, KIF16B, PPM1L,
HES7, SLC18A1, CCDC40, MYLK, SLC45A3, SLC41A2, ELOVL5, MIF4GD, RPS6KC1, SDC4, ADRA1A, ABCA5, ILKAP, MIR107, IL6ST, ANXA6, RNF144B, JADE1, SMARCD1, PGD, ALG5, VPS13D, DAPK2, RIN3, STARD10,
DUSP10, LMCD1, ANKS1A, FAAH, CAV1, GSTM2, CLPP, PUSL1, KCNK5, NFKBIA, PDLIM5, BTBD9, PTPN3, HSPA1A, PDE1A, IQCH, SLC35E3, NCOA2, ATP2B2, SULT1E1, NPNT, SLC43A3, CXCL1, ATL1, SKIC2,
KLF13, SEH1L, CPNE4, TRIO, RALGPS1, PHACTR1, LYRM4, MPHOSPH9, ATG16L1, ABCC3, DNTT, POLR1D, USO1, SCP2, ESPNL, PHF3, ZAN, DENND2A, MINPP1, FAM187B, CILP, POLB, CIMAP1C, HES6, ERLIN1,
KDELR2, HMGCR, ARHGAP26, FRAS1, LSM10, ABLIM3, CYP7B1, SLC22A15, CDS1, SRFBP1, FOXJ2, PRDM14, USP47, PHLPP1, ARHGEF10L, WDR48
